Organism: Danio rerio
Source: Gene Ontology annotations
Aspect: biological process
Evidence codes: IBA biological aspect of ancestor; ISS sequence or structural similarity

Genes annotated directly (2):
- nos1 (nitric oxide synthase 1 (neuronal)): involved in, IBA
- apln (apelin): involved in, ISS

Further genes annotated to more specific terms (3):
nppa adrb3a nppb

GO term: negative regulation of blood pressure
Any process in which the force of blood traveling through the circulatory system is decreased.
Identifier: GO:0045776
Synonyms: down regulation of blood pressure; down-regulation of blood pressure; downregulation of blood pressure
Parent terms: is a regulation of blood pressure
Child terms with annotated genes: negative regulation of systemic arterial blood pressure (3)
